# respiratory chain

Organism: Homo sapiens
Source: Harmonizome dataset COMPARTMENTS Curated Protein Localization Evidence Scores
Set type: cellular component
Association: protein-cellular component associations by integrating evidence from manual literature curation
Measurement: association by literature curation

The protein complexes that form the electron transport system (the respiratory chain), associated with a cell membrane, usually the plasma membrane (in prokaryotes) or the inner mitochondrial membrane (on eukaryotes). The respiratory chain complexes transfer electrons from an electron donor to an electron acceptor and are associated with a proton pump to create a transmembrane electrochemical gradient. (Gene Ontology, GO_0070469)

Genes (68):
NDUFB10, NDUFS1, NNT, NDUFA9, NDUFA8, NDUFA1, NDUFA3, NDUFA2, NDUFA5, COXFA4, NDUFA7, NDUFA6, COX15, NDUFS2, NDUFS3, NDUFB11, NDUFV1, NDUFV3, NDUFAB1, NDUFC2, NDUFC1, NDUFA10, NDUFS8, NDUFS7, NDUFS6,
NDUFS5, NDUFS4, NDUFV2, NDUFB1, SDHC, NDUFAF1, NDUFA13, NDUFA12, NDUFA11, OXA1L, NDUFB9, NDUFB8, NDUFB7, NDUFB6, NDUFB5, NDUFB4, NDUFB3, NDUFB2, UQCRH, UQCRB, SDHA, UQCRC1, SURF1, COX4I2, SDHD,
SDHB, BCS1L, CYCS, HIGD1A, CYC1, UQCR11, UQCRQ, HIGD2A, COX6A1, COX6A2, COX7B2, COX7B, COX7A2, COX7A1, COX7A2L, UQCR10, UQCRFS1, UQCRC2
